Organism: Drosophila melanogaster
Source: FlyEnrichr library GO Biological Process 2018
Set type: genes annotated to a Gene Ontology biological process

Genes (31):
akirin Alh ap ast CG5800 chn crp EloB eya Gug Gyc76C Kdm2 Kdm5 kn lms lola nau nom nsl1 Pkg21D pll Poxm pyr rhea Sin3A
skd spz Stat92E ths Tl tub

Set: larval somatic muscle development (GO:0007526)
